PMC5312331-oncotarget-07-59556-s005.xlsx-HRP-Tumor Vs Normal down-Downwnregulated mRNAs In Samples From HPR
Homo sapiens, Enrichr library Rummagene signatures

Study: PMC5312331
Set type: gene sets mined from supplementary tables of open-access papers
Resource: https://rummagene.com/

Labelled down (414):
ABCB1, ABCC9, ACE, ADAMTS15, ADAMTS8, ADAMTSL4, ADARB1, ADH1A, ADH1B, ADH1C, ADH5, ADRB1, AGER, AGTPBP1, AHNAK, ALOX5AP, AMOTL2, ANO1, ANO6, ANXA1, ANXA3, ANXA8, ANXA8L1, AP1S2, ARC,
ARHGAP28, ARHGAP42, ATP1A2, ATXN1L, AVPI1, BCL2A1, BCL6B, BEND7, BST1, C1QA, C1QB, C5AR1, CA2, CAMK2N1, CASP1, CAV2, CAVIN1, CAVIN3, CBX7, CCBE1, CCDC85A, CCN5, CCND2, CCR1, CCRL2,
CD163, CD300C, CD36, CD52, CD93, CDC14A, CDC42EP2, CDH23, CES1, CES1P1, CFD, CFL2, CHRM1, CHST7, CITED4, CLDN18, CLDN22, CLEC14A, CLEC3B, CLIC4, CNRIP1, COL4A5, COL5A3, COX4I2, CPB2,
CRYAB, CSRNP1, CSTB, CTSF, CXCL1, CXCL12, CXCL16, CXCL2, CXCL3, CYGB, CYS1, CYTL1, DAB2IP, DACT3, DBI, DCN, DEFA5, DIPK2B, DMAC1, DNASE1L3, DOK2, DPEP2, DPP8, DUSP1, ECSCR,
EDA, EFEMP2, EFNB1, EFNB2, EGFL7, EGFL8, EGR3, EHD2, EMCN, EMP2, EMP3, ENG, EPM2A, ERAP1, EXOC3L4, FABP4, FABP5, FABP5P3, FADS3, FAM162B, FAM241A, FAM43A, FAM89A, FBLN1, FBXL7,
FCER1A, FCER1G, FERMT2, FIBIN, FKBP1B, FLT4, FLYWCH1, FOLR2, FOLR3, FOS, FOXF1, FPR1, FSTL3, FUT1, FXYD1, FZD1, FZD4, FZD7, GAS1, GCOM1, GFOD1, GIMAP1, GJA4, GJC2, GLIPR2,
GLRX, GMFG, GNG11, GNG2, GPIHBP1, GPM6A, GPM6B, GPR146, GPR152, GPRIN2, GPX3, GSTM1, GSTM2, GSTM5, GUCY1A1, GYPC, H3-3A, H3-5, HACD1, HBA1, HBA2, HBB, HBD, HELQ, HEYL,
HHIP, HIGD1B, HLA-DRA, HPGDS, HRCT1, HSPA12B, HSPB2, HSPB7, ID1, ID2, ID4, IGFBP6, IGFN1, IL11RA, IL16, IL17D, IL18, IL6, ITGAM, ITM2A, IZUMO4, JAM2, KANK3, KAZN, KBTBD7,
KCNJ8, KCNK3, KCNMB4, KCTD12, KIAA0513, KIF26A, KLC1, KLF13, KLF2, KLF9, KLRB1, LAMA4, LAMB2, LCAT, LDB2, LEPR, LGI4, LMTK1, LRCH1, LRRC4B, LRRFIP1, LSAMP, LSS, LTBP2, LURAP1L,
MAN2C1, MAP3K20, MARK3, MASP1, MATN2, MCAM, MDGA1, MGP, MICA, MICB, MPC1, MRGPRF, MS4A7, MSR1, MSX1, MT1X, MT2A, MTURN, MVB12B, MXRA7, MYL9, MYOC, MYOZ1, MYZAP, N4BP3,
NAALADL1, NAP1L5, NCF4, NDN, NEXN, NFATC3, NFKBIA, NIPSNAP3A, NIPSNAP3B, NKD2, NOTCH4, NOVA2, NPR3, NRROS, NTRK2, OLFML2A, OLFML3, OMD, OSCAR, OSR1, OTUD1, PALMD, PAPSS2, PCDH12, PCDHB3,
PCDHB4, PCSK9, PDLIM2, PEAR1, PEBP4, PECAM1, PER1, PF4, PF4V1, PGAP4, PILRB, PLA2G4C, PLAAT3, PLCD3, PLLP, PLXND1, PMP22, POLR2M, PPM1F, PPP1R14A, PPP1R3C, PPP2R2B, PRELP, PROS1, PRSS21,
PTGDR, PTGDS, RARRES2, RASIP1, RASL12, RBMS3, RBP4, RBP7, RBPMS2, RETN, RGCC, RGS2, RGS9, RILPL2, ROBO3, ROBO4, ROR1, RRAS, RTKN2, S100A3, S100A4, S1PR1, SAMHD1, SCARA3, SCARA5,
SDCBP, SEC14L1, SELPLG, SEMA5A, SEPTIN8, SERF2, SERPINB6, SERPING1, SFRP5, SFTPA1, SFTPA2, SFTPC, SGCA, SGCD, SGCE, SH2B3, SIDT2, SIGLEC1, SIGLEC24P, SIGLECL1, SIRPA, SLC15A3, SLC35A1, SLCO3A1, SLPI,
SNX22, SOD3, SOWAHD, SOX17, SOX18, SOX7, SPARCL1, SPOCK2, SPRING1, SPRYD7, SRGAP2, SRPX, ST6GALNAC3, STON1, STON1-GTF2A1L, STX11, SULT1C3, SULT1C4, SYDE1, SYN2, SYNGR1, SYNPO, SYNPO2, SYT15, SYT15B,
TAMALIN, TBX2, TCAP, TCEAL7, TCF21, TENT5B, THBD, TM6SF1, TMCC3, TMEM204, TMEM243, TMEM88, TMSB15A, TNFSF12, TNFSF12-TNFSF13, TNNC1, TPPP, TPSAB1, TPSB2, TRIM25, TRPV2, TSHZ3, TSPAN2, TUBB6, TYROBP,
UBASH3B, UPK3B, VAMP2, VAT1, VMO1, VSIG2, VSIG4, WFDC1, XCL1, XCL2, YPEL4, ZFP36, ZNF365, ZNF853
